Organism: Homo sapiens
Source: Enrichr library PheWeb 2019
Set type: genes mapped to variants associated with a trait
Resource: http://pheweb.sph.umich.edu/

Genes (21):
- CHCHD3 (coiled-coil-helix-coiled-coil-helix domain containing 3)
- COXFA4 (cytochrome c oxidase associated subunit FA4)
- CTC-236F12.4
- GALNT17 (polypeptide N-acetylgalactosaminyltransferase 17)
- GALNTL6 (polypeptide N-acetylgalactosaminyltransferase like 6)
- GJD2 (gap junction protein delta 2)
- GPR85 (G protein-coupled receptor 85)
- HTR1A (5-hydroxytryptamine receptor 1A)
- IMPG2 (interphotoreceptor matrix proteoglycan 2)
- LENG8 (leukocyte receptor cluster member 8)
- LINC02911 (long independently transcribed non-coding RNA 2911)
- LRRC7 (leucine rich repeat containing 7)
- MAML2 (mastermind like transcriptional coactivator 2)
- PYDC2 (pyrin domain containing 2)
- RP11-287D1.3
- SLC4A5 (solute carrier family 4 member 5)
- SMIM30 (small integral membrane protein 30)
- TOX3 (TOX high mobility group box family member 3)
- TTYH1 (tweety family member 1)
- ZFHX3 (zinc finger homeobox 3)
- ZNF704 (zinc finger protein 704)

Gene list: Hemangioma of skin and subcutaneous tissue
